Organism: Homo sapiens
Source: DisGeNET, all sources
Class: Laboratory Procedure

Score 0.1 to 0.3 (82):
BLK, DAGLA, RUNX1, CDC42, COL1A2, COL4A4, CYP2C8, DAB1, DAPK1, DYNC1I1, MECOM, GFRA3, GOLGA3, GRIN2B, IL5RA, KCND3, LPP, LTBP1, MNAT1, NDUFB6, PDE4D, PHEX, PRKCQ, SGK1, SLC15A1,
UBE2D2, FKBP6, TIMELESS, RASAL2, MAMLD1, TENM1, ATP8A1, CNTRL, ZHX2, DIP2C, MEX3C, PRR16, RAB14, RAB6B, CNTN5, PCBP3, SLC6A20, DCHS2, BCAS3, DNAH3, SPIRE1, SLC19A4P, TENM2, SLC4A5, ABHD17C,
GREM2, CSMD1, CYREN, ARHGAP10, CAMKMT, BCO2, RFT1, XKR4, DNAAF10, PTCHD1, LINC02877, ZNF827, KIF6, MKX, LINC00486, COL28A1, AGBL3, MIR3667HG, STIMATE, UNC13C, MTHFD2L, CYMP, PDYN-AS1, TZMP1, AHI1-DT,
UBDP1, STIMATE-MUSTN1, LINC00381, CYP2C59P, LINC02331, LINC02006, CDC42-AS1

Disease: Cytokine Measurement
UMLS: C2699541
